# cholesteatoma

Organism: Drosophila melanogaster
Source: Alliance of Genome Resources disease annotations
Evidence codes: IEA electronic annotation

A keratosis that is characterized by keratinizing squamous epithelium located in middle ear and/or mastoid, subepithelial connective tissue and by the progressive accumulation of keratin debris with or without surrounding inflammatory reaction.

Associated genes (3):
- Tl (Toll): marker via orthology, IEA based on TLR2 (Hsa), TLR4 (Hsa)
- Toll-9 (Toll-9): marker via orthology, IEA based on TLR2 (Hsa)
- Tehao (tehao): marker via orthology, IEA based on TLR2 (Hsa), TLR4 (Hsa)

Further genes annotated to more specific terms (4):
- dl (dorsal)
- p53 (p53)
- sima (similar)
- Dif (Dorsal-related immunity factor)

Identifier: DOID:869
Synonyms: cholesteatomas
Parent terms: is a keratosis
Child terms with annotated genes: cholesteatoma of middle ear (7)
